Transcription factor: PAX2 (paired box 2)
Species: Homo sapiens
Database: ChEA3 tissue library, upper GI
Content: genes co-expressed with the factor in samples of this tissue

Co-expressed genes (300):
LHX3 SPANXA1 SPANXA2 HSPE1P3 FAM201B USP17L1 PSPHP1 MAGEB6 PPIAL4C EEF1A2 CRYBB2 SSU72L5 GTF2IP5 HOXD11 DUSP5P1 IQCJ-SCHIP1 ALG1L6P RPS4XP3 C1QL4 CHCHD2P8 PPIAP9 RANP1 KLK14 ANKRD63 SLC25A5P5
VOPP1 YBX1P2 EIF5A RP5-961K14.1 HTR6 ABHD17AP4 RP11-5P18.10 MYBL2 CCT5 TAS2R38 USP17L4 ST13P12 SRP9P1 FOXM1 POLD2P1 RP11-216L13.21 CYP2F2P INHA SSU72L2 HMX1 SLC9A3P2 KRT8P14 SPANXC RP11-262H14.5 CTC-308K20.3
SSTR5 NEK2P4 XRCC6P2 SAR1AP1 RP11-500M8.7 LL0XNC01-116E7.4 HOXD12 ESPNL KLK6 CDC25B PFN1 SPANXD RP11-540B6.2 MTX1LP RP1-15D7.1 KRT18P28 ALX4 TLX1 GOT2 ANXA2P3 AC090945.1 CHCHD2 EGFR TPX2 EEF1A1P16
H2BW1 HDGF RP4-641G12.4 ULBP3 HNRNPA3P10 AHCY GEMIN8P4 GAPDHP65 KRT8P32 YWHAZP2 RP11-761N21.2 XRCC6 MSN RPS20P2 FSCN1 TSSK6 CDH3 RPL9P29 NCAPD2 PSPH PKM AC018641.7 PLK1 LPCAT1 PDIA3
HNRNPA1P26 VAX2 NKX1-2 KRT9 CCT5P2 TIGD3 ALPP ANXA2P1 FIBCD1 PKMP5 AL021546.6 HMGA1P8 UBQLN4P1 TEX19 LMNB1 RP5-850E9.3 MYOF HNRNPA1P8 RP11-244F12.1 RP13-88F20.1 CYP24A1 GNRHR2P1 EIF5AP4 NUTM2F KRT74
EIF4H HSPD1 HOXC10 ACTBP1 SCD GJA3 RP11-550F7.1 ANLN RP11-603B24.2 OLR1 PAX7 MCM4 RP11-57B24.1 LDHA AC078899.1 PCNPP1 VAV2 EIF4A1P7 DARS2 YBX1 GAPDHP38 CCT6A ZNF280A RANGAP1 KRT8P23
DAMA-236L13.20 DEFB126 RP11-564C24.1 RBMXP2 BNIP3P11 COL17A1 CTD-3074O7.11 ACTL8 CHRM4 TPI1P2 TSSK5P KPNA2 ARF3 CCT3 GAPDHP20 TVP23C-CDRT4 POTEF HOXD13 SAPCD2 RP11-989E6.13 CDC42P3 YWHAZP4 YWHAG AC096582.9 KRT8P5
GAPDHP69 NECAB2 HNRNPA1P44 MCM7 ARTN KRT18P65 LGALS3BP FAM53A AC097711.1 RBMY2JP IGFL1P1 FASN TRIM6-TRIM34 ISY1-RAB43 PSMD2 GOLGA8K RP11-146E13.5 HOXC13 G6PD HOXC9 PRPS1P2 KCNJ5-AS1 KRT8P13 ISG15 RP4-738P11.4
CTB-52I2.4 OXCT2 LY6E GART KREMEN2 GAPDHP25 GAPDHP62 CPA5 PADI3 MCM2 TAGLN2 ADRA1B OFD1P1Y RPL7AP57 SENP3-EIF4A1 OR7C2 RP11-334A14.2 GAPDH NSUN2 HSPE1-MOB4 RANP6 NUP210 LDHAP3 ZNF572 RFWD3
HNRNPA3P1 KRT8P48 WNT8B AC004129.9 EIF3C OR2AG2 MT-CO1 POTEKP RPS3AP54 OAS3 IRAK1 RP11-766H1.1 CS IL38 KDM1A GARS1 CEP55 ST13P3 HNRNPA1P52 SF3B3 SUMF2 IRX2-DT RP11-1O7.1 HSPD1P5 XRCC6P5
MMP14 WNT3A SH2D2A CTD-2060C23.1 CSE1L PPP1R26 RRM1 PRNP EN1 ST13P13 RP11-571M6.15 RP11-216L13.17 RP11-493L12.6 RP11-598P20.3 RP11-819M15.2 RP11-61N20.3 CYCSP39 MTSS2 RP11-8H2.1 EIF4G1 ZNF488 MYH9 TUBB4B RP11-390G14.1 PHKG1P2
EMX1 TOMM34 UGT1A6 RPN2 ANKRD52 FERMT1 EFNA2 RP11-69M1.3 HNRNPKP1 HSP90AB1 PRR25 TRIP13 PLS3 AURKA PRKDC RP11-81H14.3 LLNLR-304A6.2 ST13P4 UGT1A2P RP11-834C11.12 WNT7B TCOF1 TPD52L2 APOBEC3B TIMCCP1
